Organism: Xenopus laevis
Source: Gene Ontology annotations
Aspect: molecular function
Evidence codes: IEA electronic annotation

Genes annotated directly (1):
- ptgis.L: enables, IEA

GO term: prostaglandin-I synthase activity
Catalysis of the reaction: prostaglandin H(2) = prostaglandin I(2).
Identifier: GO:0008116
Parent terms: is a intramolecular oxidoreductase activity
